Organism: Homo sapiens
Source: Harmonizome dataset HMDB Metabolites of Enzymes
Set type: metabolite
Association: protein-metabolite associations by manual literature curation
Measurement: association by literature curation

Genes (30):
- LIPG (lipase G, endothelial type)
- MTTP (microsomal triglyceride transfer protein)
- PNPLA3 (patatin like domain 3, 1-acylglycerol-3-phosphate O-acyltransferase)
- CPT2 (carnitine palmitoyltransferase 2)
- LPL (lipoprotein lipase)
- LIPF (lipase F, gastric type)
- PLIN4 (perilipin 4)
- GPAT3 (glycerol-3-phosphate acyltransferase 3)
- PNPLA4 (patatin like domain 4, phospholipase and triacylglycerol lipase)
- LIPC (lipase C, hepatic type)
- PNLIPRP3 (pancreatic lipase related protein 3)
- MOGAT3 (monoacylglycerol O-acyltransferase 3)
- LIPA (lipase A, lysosomal acid type)
- PLB1 (phospholipase B1)
- PNLIPRP1 (pancreatic lipase related protein 1)
- CES1 (carboxylesterase 1)
- PNLIP (pancreatic lipase)
- CEL (carboxyl ester lipase)
- P4HB (prolyl 4-hydroxylase subunit beta)
- CPT1B (carnitine palmitoyltransferase 1B)
- CPT1A (carnitine palmitoyltransferase 1A)
- MGLL (monoglyceride lipase)
- MOGAT2 (monoacylglycerol O-acyltransferase 2)
- MOGAT1 (monoacylglycerol O-acyltransferase 1)
- DGAT1 (diacylglycerol O-acyltransferase 1)
- APOC2 (apolipoprotein C2)
- PNLIPRP2 (pancreatic lipase related protein 2 (gene/pseudogene))
- DGAT2 (diacylglycerol O-acyltransferase 2)
- LIPE (lipase E, hormone sensitive type)
- PNPLA2 (patatin like domain 2, triacylglycerol lipase)

Gene list: TG(18:0/20:1(11Z)/20:1(11Z))[iso3]
Link: http://www.hmdb.ca/metabolites/HMDB05407
